Organism: Drosophila melanogaster
Source: FlyBase gene groups

Golgi-associated retrograde protein complex i (GARPI) (4):
- scat (scattered)
- Vps51 (Vacuolar protein sorting 51)
- Vps52 (Vacuolar protein sorting 52)
- Vps53 (Vacuolar protein sorting 53)

Golgi-associated retrograde protein complex ii (GARPII) (4):
- Vps51 (Vacuolar protein sorting 51)
- Vps52 (Vacuolar protein sorting 52)
- Vps50 (Vacuolar protein sorting 50)
- Vps53 (Vacuolar protein sorting 53)

Gene group: Golgi-associated retrograde protein complex (GARP)
Identifier: FBgg0000466
Parent terms: subgroup of Complex associated with tethering containing helical rods (CATCHR)
Child terms with annotated genes: Golgi-associated retrograde protein complex i (GARPI) (4); Golgi-associated retrograde protein complex ii (GARPII) (4)
